Organism: Mus musculus
Source: Gene Ontology annotations
Aspect: cellular component
Evidence codes: IEA electronic annotation

Genes annotated directly (2):
- Gmpr: part of, IEA
- Gmpr2: part of, IEA

GO term: GMP reductase complex
An oxidoreductase complex which is capable of GMP reductase activity. It catalyses the irreversible reaction: GMP + 2 H+ + NADPH => IMP + NADP+ + NH4.
Identifier: GO:1902560
Parent terms: is a oxidoreductase complex
